Organism: Mus musculus
Source: TFLink, small-scale evidence

Targets (1):
- Stat1 (signal transducer and activator of transcription 1): inferred by curator [TRRUST]; PMID 29087512, 10231376

Transcription factor: Eif2ak2 (eukaryotic translation initiation factor 2-alpha kinase 2)
